Organism: Homo sapiens
Source: Probes & Drugs

Targets (6):
- CAWG_05553: cellular pActivity 6.31
- GAA (alpha glucosidase): biochemical pActivity 4.45
- HPGD (15-hydroxyprostaglandin dehydrogenase): biochemical pActivity 4.75
- IMPA1 (inositol monophosphatase 1): biochemical pActivity 4.5
- MAPT (microtubule associated protein tau): biochemical pActivity 5.0
- NPSR1 (neuropeptide S receptor 1): biochemical pActivity 4.9

Compound: PD231336
